positive regulation of peptidase activity
Mus musculus, miEAA, miRPathDB GO Biological process mature

microRNAs (9):
- mmu-miR-125b-2-3p
- mmu-miR-148a-3p
- mmu-miR-148b-3p
- mmu-miR-152-3p
- mmu-miR-1948-3p
- mmu-miR-1960
- mmu-miR-201-5p
- mmu-miR-568
- mmu-miR-654-5p
